Relations of Homo sapiens SEPTIN8 in curated interaction databases, through Pathway Commons

SEPTIN8 interacts with A2M (IntAct/BioGRID) [PMID 21900206]; AARSD1 (BioGRID) [PMID 26344197]; ACAP3 (BioGRID) [PMID 33961781]; ANLN (BioGRID) [PMID 31586073]; APEX1 (BioGRID) [PMID 28986522]; APP (IntAct) [PMID 32814053]; APPL1 (BioGRID) [PMID 35831314]; AXL (IntAct/BioGRID) [PMID 35384245]; BAP1 (BioGRID) [PMID 35446349]; BICD2 (BioGRID) [PMID 28718761]; CCDC6 (BioGRID) [PMID 35384245]; CDC42 (BioGRID) [PMID 31871319]; CDC42EP4 (IntAct/BioGRID) [PMID 26186194, 28514442, 33961781]; CDK14 (BioGRID/HPRD) [PMID 12098780]; COPB2 (BioGRID) [PMID 35271311]; COPE (BioGRID) [PMID 35271311]; CPVL (BioGRID) [PMID 35271311]; CUL4B (BioGRID) [PMID 35831314]; EGFR (IntAct/BioGRID) [PMID 35384245]; EP300 (BioGRID) [PMID 30110629]; EPHB2 (IntAct/BioGRID) [PMID 35384245]; EPHB6 (IntAct/BioGRID) [PMID 35384245]; ERBB2 (IntAct/BioGRID) [PMID 35384245]; ESR1 (BioGRID) [PMID 20348541]; EZR (IntAct/BioGRID) [PMID 29568061].
SEPTIN8 interacts with FGFR1 (IntAct/BioGRID) [PMID 35384245]; FGFR4 (IntAct/BioGRID) [PMID 35384245]; HEXA (BioGRID) [PMID 35831314]; HRAS (BioGRID) [PMID 30442766]; IGF1R (IntAct/BioGRID) [PMID 35384245]; INSR (IntAct/BioGRID) [PMID 35384245]; JADE1 (IntAct/BioGRID) [PMID 21900206]; KMT2B (IntAct/BioGRID) [PMID 21900206]; KRAS (BioGRID) [PMID 30442766]; LAMP1 (BioGRID) [PMID 34079125]; LRCH3 (BioGRID) [PMID 29467281]; LRRK2 (IntAct) [PMID 31046837]; MAPK3 (BioGRID) [PMID 35831314]; MAPT (IntAct) [PMID 32812023, 35063084]; MBNL1 (BioGRID) [PMID 33961781]; MOCOS (BioGRID) [PMID 26344197]; MRPL12 (IntAct/BioGRID) [PMID 28514442, 33961781]; MUCL1 (BioGRID) [PMID 35271311]; NPM3 (HPRD) [PMID 15485874]; NRAS (BioGRID) [PMID 30442766]; PCM1 (BioGRID) [PMID 35384245]; PDGFRB (IntAct/BioGRID) [PMID 35384245]; PPHLN1 (IntAct/BioGRID) [PMID 21900206]; PRKN (BioGRID) [PMID 35256949, 35509820]; PTGES3L-AARSD1 (BioGRID) [PMID 26344197].
SEPTIN8 interacts with PUS1 (BioGRID) [PMID 35831314]; RET (IntAct/BioGRID) [PMID 35384245]; RGS3 (IntAct/BioGRID) [PMID 28514442, 33961781]; RIOK3 (BioGRID) [PMID 35271311]; RNF8 (BioGRID) [PMID 23442799]; ROR2 (IntAct/BioGRID) [PMID 35384245]; RYK (IntAct/BioGRID) [PMID 35384245]; S100B (IntAct) [PMID 32814053]; SCPEP1 (BioGRID) [PMID 35831314]; SEPTIN1 (IntAct/BioGRID) [PMID 26186194, 28514442, 33961781]; SEPTIN10 (IntAct/BioGRID) [PMID 26344197, 28514442, 33961781, 35271311]; SEPTIN11 (BioGRID/HPRD) [PMID 15485874, 26344197, 33961781, 35271311, 35831314]; SEPTIN12 (IntAct/BioGRID) [PMID 26186194, 28514442, 33961781]; SEPTIN14 (BioGRID) [PMID 33961781]; SEPTIN2 (IntAct/BioGRID/HPRD) [PMID 15485874, 17353931, 26344197, 28514442, 33961781, 35271311 and 1 more]; SEPTIN3 (IntAct/BioGRID) [PMID 26186194, 28514442, 33961781, 35271311]; SEPTIN4 (BIND/IntAct/HPRD) [PMID 15116257, 15214843]; SEPTIN5 (BIND/IntAct/BioGRID/HPRD) [PMID 12023038, 12909369, 15214843, 16767699, 26344197, 35271311]; SEPTIN6 (IntAct/BioGRID) [PMID 26186194, 28514442, 33961781, 35271311]; SEPTIN7 (IntAct/BioGRID/HPRD) [PMID 15485874, 26344197, 28514442, 30021884, 33961781, 35271311 and 1 more]; SEPTIN9 (BioGRID) [PMID 30975701, 35271311, 35831314]; SH3GL1 (IntAct/BioGRID) [PMID 21900206]; SH3GL3 (IntAct/BioGRID) [PMID 21900206]; SH3KBP1 (BioGRID) [PMID 19531213]; SOX2 (BioGRID) [PMID 34732716].
SEPTIN8 interacts with SPTBN1 (BioGRID) [PMID 21866423]; SRRM2 (BioGRID) [PMID 16159877]; STAU1 (BioGRID) [PMID 36232890]; TRIM67 (BioGRID) [PMID 36215168]; WHAMMP3 (BioGRID) [PMID 33961781]; XPO1 (BioGRID) [PMID 26673895]; ZRANB1 (BioGRID) [PMID 35944360]; ZWILCH (BioGRID) [PMID 26344197].
SEPTIN8 is in a complex with SEPTIN11 (CORUM) [PMID 15485874]; SEPTIN2 (CORUM) [PMID 15485874]; SEPTIN7 (CORUM) [PMID 15485874]; SEPTIN9 (CORUM) [PMID 15485874].